Organism: Homo sapiens
Source: miEAA, miRTarBase mature

microRNAs (1):
hsa-miR-26b-5p

microRNA set: PVALB
